hypertension
Homo sapiens, Harmonizome dataset GAD Gene-Disease Associations

Persistently high systemic arterial BLOOD PRESSURE. Based on multiple readings (BLOOD PRESSURE DETERMINATION), hypertension is currently defined as when SYSTOLIC PRESSURE is consistently greater than 140 mm Hg or when DIASTOLIC PRESSURE is consistently 90 mm Hg or more. (Experimental Factor Ontology, EFO_0000537)

Set type: disease
Association: gene-disease associations curated from genetic association studies
Measurement: genetic association by data aggregation from genome-wide association and other genetic association studies

Genes (504):
ATP1A1, ATXN2, ALDH2, SLC22A1, GUCA2B, RXRG, BLZF1, CCDC181, MPZL1, SGK1, ANKRD55, FMOD, KDM4A, P2RY2, TNFRSF1B, CHGA, BSND, TFR2, MTHFR, HBS1L, LAX1, ALAD, HSD17B7, ACE, APLN,
SLC6A18, EGF, ROCK2, ARSG, PPARG, SLC9A3, DHFR, ALDH9A1, CHGB, APOB, GSTM3, TBX19, KCNJ1, PBX1, MYB, CHIT1, MT-TI, ADRB2, ULK4, PRKG1, FRS2, CLCNKA, PLCE1, SLC6A19, NEDD4L,
ADM, ATP2B1, NPR2, GSTA1, TBX5, OTC, CYP21A2, CCDC141, LPP, STK39, MALRD1, SLC8A1, ADRB3, BMP6, CYP3A4, HPCAL1, KCND2, TSHR, PSMA6, TMPRSS6, NPY, MSRA, CYP19A1, UAP1, MMP3,
FGA, ZC3H11A, RHOBTB2, ATP2B4, GSTM2, GCNT1, LDLR, CYP2C8, SDK1, BDNF, SCNN1G, BDKRB2, RAP1GAP2, HSD11B2, CAT, LRRC52, HMOX1, MT-TM, PPFIA4, GHRL, SFT2D2, KCNA5, ZNF652, NUF2, PPARA,
ADIPOR1, XCL1, SLC12A1, GOSR2, PRKN, EEF1A1, HBA1, ATP6V1B1, TADA1, ABCC1, MED12L, NR3C2, KALRN, AR, TDRD5, MGST3, MIR1-1HG, KYNU, MT-TQ, WNK1, FTO, EDN3, RENBP, CYP1A2, STYXL2,
CCN4, PTGIS, ADRA2B, SLC19A2, SERPINC1, PRKCE, CABCOCO1, KLK2, SLCO4C1, LPL, IGF1R, AGTR2, IL1R1, SOD2, REN, PON1, IDNK, ETNK2, MC4R, ATP6AP2, RYR2, APLNR, ACSM3, CHD2, CASR,
GCLC, HSPA1B, VEGFA, KL, MOV10, ULK3, MPC2, PLAT, CYP2C9, ATP2A2, FGG, UCP1, FGF21, SOX13, LTA, SLC39A8, WNK4, ILDR2, GSTT1, LDLRAD4, NOS2, MYT1L, LIPC, PAX6, CBS,
DPT, RCSD1, APOE, SELL, DDR2, FGFR2, CHRM3, TMCO1, RABIF, ADH7, DRD1, VDR, MYLK, XYLT2, DNAH8, CDH13, KLK1, U2AF1, PLEKHA7, CYP11A1, PTK2B, HTR2A, UTRN, XK, KDR,
RGS2, CD247, ADCY9, SLC6A9, TNFSF9, HDAC9, TRHR, PIK3C2B, NT5C2, HMOX2, IL1B, CYB561, ABCA1, IGF2, UMOD, ITGA2, WDR4, KNG1, ASPG, APOA1, BMPR1B, GOLT1A, WSCD2, HFE, FAM78B,
ACE2, FAM81B, P2RX4, ZP4, PMS1, HSPA1L, ESR2, SPTA1, NR3C1, AGT, CPED1, TAP1, PPARGC1A, F2, SGCD, MARCHF8, CYBA, METTL18, GPX1, P2RY12, HP, CYP2J2, CLCN6, GSTP1, AGTR1,
RABGAP1L, LPIN1, CYP17A1, M6PR, SP4, SLCO1B1, GNB3, FKBP1B, FOLH1, CR1, SAA1, CASZ1, ABCB1, GSTM1, TSC1, SCNN1A, SLC25A5P2, KCNMB1, CCDC190, CYP2S1, IPO7, MTR, ADORA1, EDN1, CYP3A5,
SH2B3, FMO3, DBH, ALDH1A2, PSMB8, AOAH, UBQLN1, DIO2, GNAS, RFC1, RASGRP3, CREB5, ATP1B1, ADORA2A, GP6, FGB, HLA-DRB1, PRC1, HLA-DQB1, PTGS2, SLC24A4, LRRC7, EMILIN1, ESR1, CAPN10,
ZNF831, ROS1, SELE, TMEM183A, DDAH2, YEATS4, CYP11B2, MAT1A, FGF1, PRELP, PLEKHA6, SORBS1, CCR5, EDNRB, MBL2, NTRK3, HSD11B1, ASIC3, SLC22A2, NOS1, IL1RN, HSD3B2, NCKAP5, POLG, FABP3,
FGFR3, BMAL1, TRPC6, ASTN2, CMA1, ADCY10, CSK, IRS1, MT-TK, NOS3, NRXN3, CREG1, MTRR, HBB, BMPR2, KLB, CUBN, IL1A, EDN2, ARHGAP42, UCK2, IL12B, MEF2A, NPPA, IGF1,
PLD2, INTS12, FES, NPHS1, SLC6A4, ADA, SLCO1A2, ADRA2C, CCL2, CLXN, ADRB1, TNFRSF11B, ADH1B, ETV6, SOD3, TH, CYP4B1, P2RX7, FIRRM, CLCNKB, VNN1, TGFB1, GSTM5, GJA4, KCNB1,
SLC6A2, CACNA1D, CCR2, NPR3, CACNA1C, CRP, CTH, TPH1, ITGB3, GRK4, XYLT1, CD36, NPPC, P2RX6, FGF5, ADRA1B, HSD3B1, LMX1A, UCN3, POU2F1, MT-TL1, RGS5, PTPN1, CYP1B1, COMT,
TRIM58, CYP4A11, CYP2D6, ADRA2A, CALCRL, GSTM4, F5, SNTB1, CR2, TNF, CYP4F2, NPC1, SLCO3A1, BAG6, NPHS2, HGF, DCAF6, KISS1, MMP1, PSMB9, TIPRL, SCN7A, ANPEP, CSMD1, ZFR2,
ACVRL1, IL18, ATP1A2, SCNN1B, GPA33, LEP, SYK, ADD3, CNP, PRSS8, CHI3L1, OPTC, ITGA9, PON2, ADRA1A, CALCA, LOC100128751, SELP, MMP9, GSTCD, KLHL12, IL10, POGK, LHFPL3, NME7,
ADIPOQ, CFH, TNFRSF4, CNNM2, AXDND1, TNFSF4, CTF1, KDM5B, FGFR1, MYO1D, RGS4, CYP2E1, CYP1A1, ERAP1, PPP2R2A, NPR1, KLF5, SPP1, PTGES, SLC22A3, MT-ND2, SLC12A3, GPR161, SERPINE1, PNMT,
ADD1, OLR1, CETP, IRS2, BDKRB1, F13A1, LEPR, GCK, SERPINA3, IL6, ARHGEF38, LOC100131938, ATM, MYBPH, CAPN13, TBX3, ADD2, CYP11B1, ENG, EDNRA, CACNB2, MYO10, LPCAT3, CACNA1H, OSGEP,
INSR, MAEL, NPPB, FURIN
